Organism: Mus musculus
Source: Rat Genome Database disease ontology annotations
Evidence codes: IAGP association of genotype and phenotype; ISO sequence orthology

Genes annotated directly (1):
- Tmem53 (transmembrane protein 53): IAGP from MouseDO; ISO from OMIM; ISO from ClinVar PMID:25741868

Disease: craniotubular dysplasia Ikegawa type
A craniodiaphyseal dysplasia characterized by childhood-onset short stature in association with macrocephaly, dolichocephaly, or prominent forehead that has material basis in homozygous or compound heterozygous mutation in the TMEM53 gene on chromosome 1p34.1.
Identifier: DOID:0112340
Synonyms: CTDI; TMEM53-RELATED CRANIOTUBULAR DYSPLASIA
Parent terms: is a autosomal recessive disease; is a craniodiaphyseal dysplasia
